Compound: ROFLUMILAST
Species: Homo sapiens
Database: Probes & Drugs

Targets (9):
- ABCB11 (ATP binding cassette subfamily B member 11): biochemical pActivity 5.4
- PDE5A (phosphodiesterase 5A): biochemical pActivity 4.77
- PDE4B (phosphodiesterase 4B): inhibitor; biochemical pActivity 9.4; cellular pActivity 9.15
- PDE4C (phosphodiesterase 4C): inhibitor; biochemical pActivity 9.1; drug target
- SLC18A2 (solute carrier family 18 member A2): biochemical pActivity 4.92
- PDEB1: cellular pActivity 5.5
- PDE4A (phosphodiesterase 4A): inhibitor; biochemical pActivity 9.1; drug target
- PDE11A (phosphodiesterase 11A): biochemical pActivity 4.6
- PDE4D (phosphodiesterase 4D): biochemical pActivity 9.35; cellular pActivity 9.17
